Organism: Rattus norvegicus
Source: Gene Ontology annotations
Aspect: biological process
Further genes annotated only to more specific terms: 1155
Evidence codes: IBA biological aspect of ancestor; IDA direct assay; IEA electronic annotation; IEP expression pattern; IMP mutant phenotype; ISO sequence orthology; ISS sequence or structural similarity

Genes annotated directly (101):
- Tac1 (tachykinin, precursor 1): involved in, IMP PMID:18195491
- Ghr: involved in, IEP PMID:12162495
- Bdh1 (3-hydroxybutyrate dehydrogenase 1): involved in, IEP PMID:6144148
- Mif (macrophage migration inhibitory factor): involved in, IEP PMID:15196698
- F7 (coagulation factor VII): involved in, IEP PMID:18336749
- Mir200a (microRNA 200a): involved in, IEP PMID:30240970
- Me1 (malic enzyme 1): involved in, IDA PMID:2416344
- Timp4 (TIMP metallopeptidase inhibitor 4): involved in, IEP PMID:17275272; IBA
- Ncoa1 (nuclear receptor coactivator 1): involved in, IEP PMID:9564863
- Aqp2 (aquaporin 2): involved in, IEP PMID:17376764
- Lyn (LYN proto-oncogene, Src family tyrosine kinase): involved in, ISS; ISO
- Lnpep (leucyl and cystinyl aminopeptidase): involved in, IDA PMID:12709058
- Il3 (interleukin 3): involved in, IMP PMID:3086845
- Oxct1 (3-oxoacid CoA transferase 1): involved in, IEP PMID:6144148
- Mmp13 (matrix metallopeptidase 13): involved in, IDA PMID:9553127
- H3f3l1 (H3.3 histone like 1): involved in, IEP PMID:8587656
- Hsp90b1 (heat shock protein 90 beta family member 1): involved in, IDA PMID:11884402
- Erp29 (endoplasmic reticulum protein 29): involved in, IDA PMID:11884402
- Mat2a (methionine adenosyltransferase 2A): involved in, IDA PMID:15504733
- Alad (aminolevulinate dehydratase): involved in, IEP PMID:17720948; IEP PMID:9468112
- Cyss (cystatin S): involved in, IEP PMID:15892951; IEP PMID:1685882
- H19 (H19 imprinted maternally expressed transcript): involved in, IEP PMID:30240970
- Reln (reelin): involved in, IEP PMID:20018181
- Uqcrfs1 (ubiquinol-cytochrome c reductase, Rieske iron-sulfur polypeptide 1): involved in, IEP PMID:2776768
- Cyp4a2l1 (cytochrome P450, family 4, subfamily a, polypeptide 2 like 1): involved in, IEP PMID:8274152
- mt-Cytb (cytochrome b, mitochondrial): involved in, IEP PMID:6215275
- Ptk2b (protein tyrosine kinase 2 beta): involved in, IEP PMID:16713446
- Sftpc (surfactant protein C): involved in, IEP PMID:9779374
- Hadh (hydroxyacyl-CoA dehydrogenase): involved in, IEP PMID:18191600
- Agl (amylo-alpha-1,6-glucosidase and 4-alpha-glucanotransferase): involved in, IDA PMID:1413626
- Ghrl (ghrelin and obestatin prepropeptide): involved in, ISS; IEA; ISO
- Mb (myoglobin): involved in, IDA PMID:15489001
- Acat1 (acetyl-CoA acetyltransferase 1): involved in, IEP PMID:6144148
- Adra1a (adrenoceptor alpha 1A): involved in, IMP PMID:11684150
- Ghsr: involved in, ISS; IEA; ISO
- Galp (galanin-like peptide): involved in, IEP PMID:15111492
- Srebf2 (sterol regulatory element binding transcription factor 2): involved in, IMP PMID:19470373
- Dhcr24 (24-dehydrocholesterol reductase): involved in, IEP PMID:17210742
- Cd38 (CD38 molecule): involved in, IDA PMID:9325179
- Igf1r (insulin-like growth factor 1 receptor): involved in, IEP PMID:30240970
- Tacr1 (tachykinin receptor 1): involved in, IMP PMID:18195491
- Tg (thyroglobulin): involved in, IDA PMID:11884402
- Mgp (matrix Gla protein): involved in, IEP PMID:16100044
- H3f3a (H3.3 histone A): involved in, IEP PMID:8587656
- mt-Nd3 (NADH dehydrogenase 3, mitochondrial): involved in, IMP PMID:7763274
- Hmgcs1 (3-hydroxy-3-methylglutaryl-CoA synthase 1): involved in, IEP PMID:8093833
- Socs3 (suppressor of cytokine signaling 3): involved in, IEP PMID:11133009
- Adra1b (adrenoceptor alpha 1B): involved in, IMP PMID:12270752
- Hcn2 (hyperpolarization activated cyclic nucleotide gated potassium and sodium channel 2): involved in, IEP PMID:10488052
- Gclc (glutamate-cysteine ligase, catalytic subunit): involved in, ISS; IEA; ISO
- Apoa5 (apolipoprotein A5): involved in, IEP PMID:15941710
- Lct (lactase): involved in, IEP PMID:17190105
- Rorb (RAR-related orphan receptor B): involved in, IEP PMID:17067745
- Aqp1 (aquaporin 1): involved in, IEP PMID:18248364
- Bad (BCL2-associated agonist of cell death): involved in, IEP PMID:18078455
- Acadm (acyl-CoA dehydrogenase medium chain): involved in, IEP PMID:9164869
- Hspa5 (heat shock protein family A (Hsp70) member 5): involved in, IDA PMID:11884402
- Fads1 (fatty acid desaturase 1): involved in, IEP PMID:11841597
- Insr (insulin receptor): involved in, IEP PMID:18672341
- Acot2 (acyl-CoA thioesterase 2): involved in, IEP PMID:12692085
- Muc2 (mucin 2, oligomeric mucus/gel-forming): involved in, IEP PMID:17495032
- Atp1a3 (ATPase Na+/K+ transporting subunit alpha 3): acts upstream of or within, ISO
- Pdcd4 (programmed cell death 4): involved in, IEP PMID:30240970
- Lipc (lipase C, hepatic type): involved in, IEP PMID:8510508
- Vldlr (very low density lipoprotein receptor): involved in, IEP PMID:7929362
- Mmp14 (matrix metallopeptidase 14): involved in, IDA PMID:14668206
- Nos2 (nitric oxide synthase 2): involved in, IEP PMID:21107779; IBA
- Commd3 (COMM domain containing 3): acts upstream of or within, ISO
- Txn2 (thioredoxin 2): involved in, IEP PMID:10792444
- Snrpn (small nuclear ribonucleoprotein polypeptide N): involved in, IEP PMID:8089852
- Pias3 (protein inhibitor of activated STAT, 3): involved in, IEP PMID:11133009
- Pitx2 (paired-like homeodomain 2): involved in, IEP PMID:17982271
- Crym (crystallin, mu): involved in, IEP PMID:2809492
- H3f3b (H3.3 histone B): involved in, IEP PMID:8587656
- Pdgfra (platelet derived growth factor receptor alpha): involved in, IEP PMID:15534218
- Angptl3 (angiopoietin-like 3): involved in, IEP PMID:16505486
- Cblb (Cbl proto-oncogene B): involved in, IEP PMID:16984225
- Arg2 (arginase 2): involved in, IEP PMID:14532164
- Mmp19 (matrix metallopeptidase 19): involved in, IEP PMID:15286033
- Mdk (midkine): involved in, IEP PMID:7720861
- Mir675 (microRNA 675): involved in, IEP PMID:30240970
- Ctnnb1 (catenin beta 1): involved in, IEP PMID:17708712
- Hmbs (hydroxymethylbilane synthase): involved in, IEP PMID:9468112
- Nqo1 (NAD(P)H quinone dehydrogenase 1): involved in, IEP PMID:30483575
- Cyp4a2 (cytochrome P450, family 4, subfamily a, polypeptide 2): involved in, IEP PMID:8274152
- Lcn8 (lipocalin 8): acts upstream of or within, ISO
- Anxa1 (annexin A1): involved in, IEP PMID:9022675
- Sftpa1 (surfactant protein A1): involved in, IEP PMID:9779374
- Esr2 (estrogen receptor 2): involved in, IEP PMID:23591044
- Muc4 (mucin 4, cell surface associated): involved in, IEP PMID:17495032
- Msi1 (musashi RNA-binding protein 1): involved in, IMP PMID:12093154
- Ncoa4 (nuclear receptor coactivator 4): involved in, IEP PMID:17412801
- Bdnf (brain-derived neurotrophic factor): involved in, IEP PMID:20018181
- Gpx1 (glutathione peroxidase 1): involved in, IEP PMID:17561443
- Ldlr (low density lipoprotein receptor): involved in, IEP PMID:17572141
- Lonp1 (lon peptidase 1, mitochondrial): involved in, IEP PMID:10050756
- Lox (lysyl oxidase): involved in, IDA PMID:12488341
- Sord (sorbitol dehydrogenase): involved in, IDA PMID:9838221
- Tub (TUB bipartite transcription factor): involved in, IEP PMID:11415982
- Timp3 (TIMP metallopeptidase inhibitor 3): involved in, IEP PMID:17275272; IBA
- Pla2g4a (phospholipase A2 group 4A): involved in, IEP PMID:15368358

Genes annotated directly: involved in, IEA (16):
Hmgb1l2, Cyp11b2, Cyp11b3, LOC134478941, Hmgb1l3, Hmgb1l5, Cyp11b1, LOC134485624, Hmgb1l1, AABR07035218.1, Pik3ca, LOC134483981, Hmgb1, Cyp11b2l1, LOC108350839, Cyp11a1

Genes annotated directly: involved in, IEA; ISO (4):
- Hcls1 (hematopoietic cell specific Lyn substrate 1)
- Srf
- Rerg (RAS-like, estrogen-regulated, growth-inhibitor)
- Steap2 (STEAP2 metalloreductase)

Genes annotated directly: involved in, ISO (7):
- Fhl2 (four and a half LIM domains 2)
- Ang (angiogenin)
- Cntnap2 (contactin associated protein 2)
- Nkx2-1 (NK2 homeobox 1)
- Foxc2 (forkhead box C2)
- Akt1 (AKT serine/threonine kinase 1)
- Npr2 (natriuretic peptide receptor 2)

Genes annotated directly: involved in, IBA (5):
Nos3, Timp2, Timp1, Por, Nos1

GO term: response to hormone
Any process that results in a change in state or activity of a cell or an organism (in terms of movement, secretion, enzyme production, gene expression, etc.) as a result of a hormone stimulus.
Identifier: GO:0009725
Synonyms: response to hormone stimulus
Parent terms: is a response to endogenous stimulus; is a response to chemical
Child terms with annotated genes: response to brassinosteroid (1); response to jasmonic acid (3); cellular response to hormone stimulus (737); response to prostaglandin (49); response to gonadotropin (79); response to peptide hormone (634); response to estrogen (149); response to leptin (32); response to steroid hormone (506); response to parathyroid hormone (27); response to thyroid hormone (48); response to insulin-like growth factor stimulus (10); response to growth hormone-releasing hormone (1)
